Organism: Homo sapiens
Source: SignatureDB (Staudt laboratory)

Genes (84):
ACAP1, GRK2, ALOX5AP, ARHGAP25, ARHGAP4, ARHGDIB, ARPC1B, ARPC4, ATP2A3, BIN2, BTG1, BTN3A2, BTN3A3, CCL5, CD37, CD48, CD52, CD53, ADA2, CNPY3, CORO1A, COTL1, CTSS, CXCR4, CYBA, DENND2D, DHX8, DOCK2, DPEP2, ELF1, ELF4, EVI2B, FGR, FMNL1, GIT2, GMFG, HCLS1, ARHGAP45, ICAM3, IKZF1, IL10RA, IL27RA, ISG20, LAIR1, LAPTM5, LAT2, LCP1, LCP2, LIMD2, LRCH4, IRAG2, LSP1, LTB, MAN2B1, MAP4K1, MSN, NCF1, NKG7, NLRP1, PFN1, PIK3CD, PLAC8, PLEK, PSMB10, PSMB8, PTPN6, PTPRC, RAC2, RASGRP2, RUNX3, SELL, SELPLG, SEPTIN6, SH3BGRL3, SP100, SP110, STK10, TCIRG1, TGFB1, TRAF3IP3, TREX1, UBA7, UCP2, VNN2

Set: HEMATOPOIETIC NODE1658
